HuGE Navigator Gene-Phenotype Associations
Organism: Homo sapiens
Source: Harmonizome
Gene-phenotype associations extracted from published GWAS by automated text-mining

Chromosome Fragility: TP53
Phyllodes Tumor: TP53
Testicular Diseases: INSL3
Dysarthria: MT-TK
  Dysarthric speech is a general description referring to a neurological speech disorder characterized by poor articulation. Depending on the involved neurological structures, dysarthria may be further classified as spastic, flaccid, ataxic, hyperkinetic and hypokinetic, or mixed. (Human Phenotype Ontology, HP_0001260)
Porphyria, Acute Intermittent: HMBS
Epilepsy, Benign Neonatal: KCNQ2, KCNQ3, LGI4, PRRT2, SCN2A
Thermosensing: TRPM8
Mental Fatigue: COMT, DRD4
Lichenoid Eruptions: FGFR3, HRAS, PIK3CA
Intracranial Hypertension: APOE, FGFR3
Anomia: APOE, PSEN1
  An agnosia that involves a severe problem with recalling words or names. (Human Disease Ontology, DOID_4541)
Anemia, Megaloblastic: SLC19A2
Psychotherapy, Group: BDNF, COMT, SLC6A4
Muscle Spasticity: F5, MTHFR
  A motor disorder characterized by a velocity-dependent increase in tonic stretch reflexes with increased muscle tone, exaggerated (hyperexcitable) tendon reflexes. (Human Phenotype Ontology, HP_0001257)
Toxoplasmosis, Cerebral: ABCA4, COL2A1, HLA-DQB1, HLA-DRB1
Pulmonary Eosinophilia: ABCB1, CYP3A5, P2RY12, RNASE2, RNASE3
Macrophage Activation Syndrome: IRF6, PRF1, UNC13D
Optic Atrophies, Hereditary: CRB1, IQCB1, OPA1, OPA3
Epilepsy, Frontal Lobe: CHRNA2, CHRNA4, CHRNB2
Self Mutilation: COMT, SLC6A4, TPH1
Myopathies, Structural, Congenital: TTN
Lactose Intolerance: LACC1, AFG1L, LCT, LRP6, MCM6, MTHFR
  OMIM mapping confirmed by DO. [SN]. (Human Disease Ontology, DOID_10604)
Maxillary Diseases: CALCR, CYP2C8, FCGR2A, IL1A, IL1B
Tooth Demineralization: ESRRB
Pneumonia, Mycoplasma: CCL5, CCR5
Consciousness: CYP2D6, CYP2E1, MAOA, NOS3, SLC6A4
Fetofetal Transfusion: COMT
Pulmonary Heart Disease: ACE
  A congestive heart failure that involves a failure of the right side of the heart and is characterized by an enlargement of the right ventricle of the heart as a response to increased resistance or high blood pressure in the lungs. (Human Disease Ontology, DOID_8515)
Filariasis: RNASE2, RNASE3, SLC11A1, TLR2
  A parasitic helminthiasis infectious disease that involves parasitic infection of the lymphatics and subcutaneous tissue by nematodes of the superfamily Filarioidea. (Human Disease Ontology, DOID_1080)
Leukemia, Radiation-Induced: ERCC2, XRCC1, XRCC3
